GO term: preribosome, small subunit precursor
Species: Schizosaccharomyces pombe
Database: Gene Ontology annotations
Description: A preribosomal complex consisting of 20S pre-rRNA, ribosomal proteins including late-associating small subunit proteins, and associated proteins; a precursor of the eukaryotic cytoplasmic small ribosomal subunit.
Identifier: GO:0030688
Parent terms: is a preribosome
Child terms with annotated genes: Noc4p-Nop14p complex (2)
Aspect: cellular component
Evidence codes: IBA biological aspect of ancestor; IEA electronic annotation; ISO sequence orthology; ISS sequence or structural similarity

Genes annotated directly (5):
- nop52 (Nop52 family nucleolar protein): part of, IEA; ISO
- slx9 (ribosome biogenesis protein): part of, IEA; ISO
- utp10 (U3 snoRNP-associated protein Utp10): part of, ISO
- utp20 (U3 snoRNP protein Utp20): part of, ISO
- yar1 (ribosome biogenesis protein Yar1): part of, ISS

Genes annotated directly: part of, IBA (6):
- enp1 (bystin family U3 and U14 snoRNA associated protein)
- ltv1 (ribosome biogenesis protein Ltv1)
- nob1 (ribosome biogenesis protein Nob1)
- nop9 (RNA-binding protein Nop9)
- rio1 (RIO family protein kinase)
- rio2 (RIO family protein kinase)

Further genes annotated to more specific terms (2):
nop14, noc4
